positive regulation of protein exit from endoplasmic reticulum (GO:0070863)
Mus musculus, miEAA, GO Annotations indirect mature

microRNAs (9):
mmu-miR-181b-5p, mmu-miR-425-5p, mmu-miR-19b-3p, mmu-miR-694, mmu-miR-26a-5p, mmu-miR-324-3p, mmu-miR-301b-3p, mmu-miR-129-5p, mmu-miR-541-5p
